# FOXC2 (forkhead box C2)

Organism: Homo sapiens
Source: ChEA3 tissue library, heart
Content: genes co-expressed with the factor in samples of this tissue

Co-expressed genes (300):
RUNX2 TMEM256-PLSCR3 NTF3 IGFBP7 KCTD11 AL589743.1 CCDC74A FOXS1 FOXL1 DUX4L50 BET1L MFAP3L AMMECR1L TK2 TMEM44 BDNF ULBP2 GALNT2 SATB2 TRPV2 LARP6 CTTNBP2NL CATSPERE CDK2AP1 L3HYPDH
DLGAP4 KCTD13 ALDH1A3 RAB43 AC023908.1 ANKRD13C-DT CERS2 ANXA4 MGAT2 JHY POLD4 KTI12 RP1-152L7.5 VIPR1 OS9 ZNF860 MICB SEC22B MMP24OS RPS18P9 MTX1 CTA-963H5.5 KCTD16 LINC03124 RCN1
AMPD2 FADD CAPN5 ERMAP IL21R MED27 DUSP18 BRD3OS SLC50A1 TMED7-TICAM2 IFNWP19 DUXAP9 TRIM58 SLC9A7 ANKRD6 CTC-281F24.5 ATG101 KCNK15 SERPINB8 LL22NC03-80A10.6 KLHL5 MED8 PCED1B POFUT1 FAS
EIF6 FAM86C1P SMURF1 NME2 CDYL2 WHR1 DBH ATP10D NBPF3 CLEC18C TMEM42 LRRC32 ZSCAN32 U47924.6 AC027612.6 CYP2U1 ZNF341 GALNT7 TMEM184B SCN2A SIL1 CH17-13I23.3 STX6 MON1B PLCH2
ZFP41 PRRT3 PPFIA1 PDCD6 CYP2E1 GNPNAT1 EXO5 CENPBD2P INCA1 FAM91A1 NPIPB15 FAM27B STARD5 AC093724.2 FRMPD3 KRT16 LMF1 FUCA2 ALKBH6 RIC1 CHSY3 FTH1P8 HTR7P1 MNT TRHDE
RP11-723O4.3 LMO7DN GLIS3 PTHLH ELOA ZBTB45 HEXA HSD17B6 FAM86B3P CLDN14 FUT4 OGFOD2 NOMO1 DUXAP8 NUTF2P2 ZBTB45P2 KIAA1549L TNFRSF10D TSLP TMEM128 POLR1E TMEM35B ZNF773 CSNK1G1 AC112198.1
ARL2BP SELENON RP11-403F21.4 AC008268.2 EOLA2 IL12A WFIKKN2 UCHL3 RP11-611O2.3 FAM86EP MED18 CENPBD1P DPH3 RNF185 FSIP1 ABC14-864958H18.2 RP11-65B7.2 BEST4 SCN3A EAF1 ODF2 ITPRIPL2 PABPC1P4 FAM86HP COL4A2
CCDC157 CD27 SPDYE12 CCPG1 LMOD1 ZNF286B FLG FTH1P23 ARAP2 FOXD2 GOLM2 GKN2 KISS1 OVCH1 AC108938.5 SLC4A2 SLC22A4 SLC25A52 TSTD3P C10orf143 TMEM102 NT5C1B ERICH2 TBC1D2B GPN1
SLX4 MMP12 NUS1 PIGB RCN1P2 MLLT11 TMC3 MYADM SMIM15 DGUOK IL6 ALX3 PSCA UNC119B NBEAP3 RP11-453E17.3 KRT18P34 H3-7 EEF2KMT RP11-467J12.4 SLC35G2 KDM8 CBR3 HNRNPA1P59 NANP
TMEM260 LRRC37A17P ABHD16A SLC25A1P5 OVCA2 TMEM191A SLC30A5 THTPA ZNF410 SLC25A51 WDR81 RAB11FIP5 FAM182B NXF3 AC011043.1 PRPF18 ARMH1 RP11-727A23.1 FAM231D FAM187A PRR16 CYP27B1 EIF2B2 EHBP1 CICP16
FRG1JP ADAM21 TZMP1 TNFRSF10A LA16C-306E5.2 ZSWIM8 UBXN8 TRIM39 RASA4CP XYLT1 OR7E38P FBXW10B DNAAF4 SLC6A17 ORAI3 DNASE1L2 PLA2G15 ZNF137P BPI MRPS31P4 KRT86 NOMO2 H1-12P ZCCHC18 UBE2L3
RP11-166B2.1 TCAF2P1 SCN8A SLC16A6 RP11-822E23.6 ZFAND2A RP11-611L7.2 RP11-10K17.3 TEN1-CDK3 FAM86FP PTCHD3P1 ZNF816 ISY1-RAB43 JRKL RNF32 CDK3 PPP1R18 RAET1G IDS EIF4E2 AC025335.1 AC093616.4 RP11-848P1.9 OR7E28P NBDY
